infection-induced acute-onset axonal neuropathy
Rattus norvegicus, Alliance of Genome Resources disease annotations

A motor neuron disease characterized by acute onset of progressive muscle weakness and axonal sensorimotor neuropathy following an infection or febrile episode in infancy or early childhood that has material basis in homozygous or compound heterozygous mutation in the RCC1 gene on chromosome 1p35. Affected individuals may have progressive cerebral and cerebellar atrophy and may have recurrent episodes resulting in loss of ambulation, long-term ventilatory support, or early death.

Identifier: DOID:0070798
Synonyms: IIAAN
Parent terms: is a autosomal recessive disease; is a motor neuron disease; is a axonal neuropathy
Evidence codes: IEA electronic annotation

Associated genes (1):
- Rcc1 (regulator of chromosome condensation 1): implicated via orthology, IEA based on RCC1 (Hsa)
